# multiple mitochondrial dysfunctions syndrome 10

Organism: Homo sapiens
Source: GenCC gene-disease validity submissions

Genes (1):
- CIAO1 (cytosolic iron-sulfur assembly component 1): limited (autosomal recessive, Ambry Genetics); limited (autosomal recessive, G2P) PMID:38411040 PMID:38950322; supportive (autosomal recessive, Orphanet) PMID:38950322

Identifier: MONDO:0975806
